# regulation of raffinose biosynthetic process

Organism: Arabidopsis thaliana
Source: Gene Ontology annotations
Aspect: biological process
Evidence codes: IMP mutant phenotype

Any process that modulates the frequency, rate or extent of raffinose biosynthetic process.

Genes annotated directly (1):
- LST8-1 (Transducin/WD40 repeat-like superfamily protein): acts upstream of or within, IMP PMID:22307851

Identifier: GO:1900091
Synonyms: regulation of raffinose anabolism; regulation of raffinose biosynthesis; regulation of raffinose formation; regulation of raffinose synthesis
Parent terms: is a regulation of carbohydrate biosynthetic process; is a regulation of raffinose metabolic process
Regulates: regulates raffinose biosynthetic process
